Organism: Homo sapiens
Source: ChEA3 tissue library, hematopoietic
Content: genes co-expressed with the factor in samples of this tissue

Co-expressed genes (300):
AC114755.3 SDR42E1P3 FTH1P16 RP11-973N13.5 RP11-757O6.7 IGHVIV-44-1 RP11-609L3.2 ALX4 AC104451.2 AC005822.1 RP13-279N23.2 SLC25A22 RP11-178C3.6 COX6A1P3 DHDDS RTN2 ZNF48 TBC1D3P2 AKR1B1P2 RP11-248J23.5 AC068491.3 PPIAP25 AC104843.3 F8A2 RP11-17G11.1
FAAH WDR77 SLC25A26 KIAA0319 UBE2NP1 TAC1 AC068134.10 VPS9D1 CTB-60B18.23 RP3-525L6.2 DUS3L RPL34P23 CGB1 TIMM8AP1 FBRSL1 TBCC C15orf62 NDUFS3 PSMC1P7 EHMT1 ATP5F1AP1 RP11-58K22.2 ERCC2 PHB1P3 FEZ2
THAP7 MAN2C1 TAFA4 TRIM8 RP1-300I2.2 DYRK1B MAP4K4 POLR2J2 CTD-2396E7.7 MYBBP1A HHIPL1 ATG16L2 SRRM1P3 UNGP3 GNPATP NDUFA5P6 HAUS8P1 RP11-512N21.1 RP11-11L12.2 RP11-434D12.1 NEUROD4 RP1-127B20.4 ZNF551 UBE2D3P1 CNGA3
SYN3 ZNF865 CTC-550B14.1 RP11-51E20.1 MTND3P19 U82670.9 CSNK1E FRMD7 PGM5P4 NOXRED1 AC017035.2 RP11-20P5.2 CSF3R SLC11A2 RP11-345K9.3 TAAR5 NR3C1 HOXC6 TBCAP2 OXT PITRM1 CTC-559E9.2 PRKCD RASA4 ETS2
GSTM2P1 NUP85 PPP1R12B RP11-358N4.6 RP11-405P11.1 RSL24D1 RPL36AP39 P4HTM RP11-34P1.4 RP11-147L13.7 RP11-471B18.1 ATF4P4 RPL12P43 RP11-480O10.2 RBMY1HP SFSWAP OR4C13 PDAP1 HSD17B1P1 MGAT5 GSTM5P1 MTCO3P2 RAI1 RP11-174O3.1 VAV1
KLHL9 NRAP RP11-382B18.5 RPS26P13 RP11-715I4.1 MAML1 CRYBB2P1 UBL3 RP11-630D6.1 CEP170P1 NRBP2 MAFG NXF1 MTG1 TRNT1 RPS15AP16 NACC2 DAZAP1 AD000671.6 ITPK1 OR4C9P RP11-561O4.1 DCTN1 LIPT2 SLC66A2
KARS1P3 SUPT6H OTUD4P1 TATDN2P3 CLDN14 BMP6 KDM4B SLC2A4RG NUS1P1 IGF2BP2 CTD-2184D3.1 RP11-575C1.1 PARP4P2 AC079753.4 PLD1 ZMYND12 MRPS10P2 NPM1P27 RP11-435I10.4 RPL21P65 GIT1 AHSA2P SHBG RPSAP42 ATP8B3
PSMD7 RP11-436J20.1 RP11-322L17.1 PGBDF HMGB1P29 AC013399.3 POLRMTP1 TAMM41 FAM86KP RSU1P2 AP000357.4 MSI2 PROSER1 RP11-33E15.1 SLC9A7P1 RP4-785G19.2 RP11-550C4.4 RP11-333E13.2 AC105339.1 CAPNS2 ST20-MTHFS HAUS1P1 TDRD9 ASPRV1 SLC22A11
ARHGAP10 PIK3AP1 TRAV8-5 RP11-69M1.3 CORO1A MUSK SPINK5 MTMR14 ATXN7L3 ARHGEF3 PRAF2 METTL15 PABPC3 GPR142 RP11-467I20.3 HMGN2P10 ST3GAL3 PGK1P2 RP11-490K7.1 OR13D3P C8orf33 PIGY KY DCAF5 SENP8
PSMC5 RP11-118B18.3 KERA RP11-193H5.2 SAP25 SLC16A11 MACROD1 LGALS17A RP11-428L21.2 TMEM259 ATP5MC1P5 CD81 SIX4 SIK3 RP3-393E18.3 POLR2J3 KDM3A CDT1 SPRYD3 H4C15 FAM90A24 SGPP2 CPTP RP11-474D14.2 VPS26B
MT1DP PFN1P4 TOP2B SIPA1L3 SUCLA2P3 RP11-494M8.1 SETD1A MPC1 BCLAF1P1 ASB2 PSMC1P12 RP11-272G22.3 PRR13P5 SPHK1 ZNF316 GOT1 RP3-461F17.1 ZNF736P1Y TMC8 CASP10 RRP7A SUMO2P13 SEC16B SUB1P3 CDK12
ZNF718 PPDPF XYLT1 LARP1 RP11-458I7.1 ZNF777 TLCD1 WRAP53 FAM135A C11orf24 MAP7D1 KRTAP6-3 CCR10 SKI CDC37 GMIP RPS27AP1 HEY2 CA11 PPP1R14B NOP53 ZNF613 ANKRA2 CCDC124 CTD-2073O6.1

Transcription factor: ZNF580 (zinc finger protein 580)
